# acylglycerol catabolic process (GO:0046464)

Organism: Caenorhabditis elegans
Source: WormEnrichr library Coexpression Predicted GO Biological Process 2018
Set type: genes predicted for the term from their co-expression with genes already linked to it

Genes (200):
abt-1, abt-5, acdh-8, acl-13, alg-3, alg-4, ant-1.3, ant-1.4, aqp-3, asb-1, B0041.5, B0207.7, B0218.5, C02G6.2, C05C12.1, C06A8.6, C08F8.6, C09D4.3, C10G11.8, C14A4.13, C14C10.1, C18H7.4, C25A8.5, C27A7.5, C27D6.11,
C27D8.1, C28A5.6, C28F5.4, C33F10.12, C34B2.3, C35E7.10, C49C8.1, C50F4.10, C55B7.10, C55C3.4, C56A3.8, C56G2.5, cas-2, catp-4, cbs-2, cdc-25.4, clp-3, clp-6, cnnm-4, cogc-5, cpb-1, cpb-2, csr-1, cul-3, cyc-2.2,
cysl-4, D2024.1, D2045.5, dhhc-12, dna-2, ect-2, efa-6, elo-8, F21F3.2, F22B3.8, F23C8.8, F25F2.1, F26A1.3, F26E4.5, F26F2.7, F33D11.7, F35C11.3, F36H12.9, F37A4.5, F38E1.3, F41G3.5, F53C3.1, F56F4.3, F57B9.8, F59A3.8,
F59A6.4, fer-1, fis-1, frk-1, gcy-2, gla-3, gskl-2, gsp-3, gsp-4, H05L14.1, hcp-2, hira-1, hrde-1, immt-2, K06H7.8, K07A3.3, K09B11.5, K09E4.1, K11C4.1, K12D12.5, kin-21, kin-24, kin-26, kin-5, M05D6.1,
M7.7, mans-4, marc-1, mib-1, msp-77, ncr-2, nkb-2, ntl-2.2, pam-1, pck-3, pgap-1, pold-1, ppw-1, prg-1, R05H5.4, R06F6.8, R10D12.10, R11E3.1, R13H9.6, rga-3, rnh-1.1, rpn-1, rpn-2, rpn-6.2, scrm-5,
scrm-6, scrm-7, scrm-8, sdha-2, sel-10, sep-1, snf-10, snf-2, snf-5, snf-7, snf-9, spd-2, spd-5, spe-10, spe-12, spe-15, spe-19, spe-21, spe-4, spe-41, spe-5, spe-55, spe-6, spe-8, srgp-1,
sulp-6, T05A7.6, T05C12.1, T05F1.8, T06C10.3, T11F8.4, T15B12.2, T19D12.5, T21G5.1, T25B9.4, T25B9.5, tag-191, tag-314, tag-344, tat-3, tpp-2, ttbk-2.1, ttbk-2.2, ttbk-8.1, ttbk-8.2, twk-37, ubq-1, uggt-2, W01B6.5, W02B12.12,
W03G9.5, W06F12.3, wee-1.3, wht-4, wht-5, wht-6, wht-8, Y106G6E.1, Y116A8C.24, Y38H8A.4, Y43C5B.2, Y52D5A.2, Y57A10A.31, Y69E1A.3, Y69F12A.1, ZC581.2, ZC581.7, ZK354.2, ZK354.6, ZK507.1, ZK507.3, ZK622.1, ZK666.8, ZK945.8, ZK970.8
